# Sox2 (SRY (sex determining region Y)-box 2) (part 5 of 8)

Organism: Mus musculus
Source: UniBind robust binding sites
Method: ChIP-seq peaks with a well-placed motif match, within 1000 bases of a transcription start site; from most of the collection's experiments

Genes with a site, most supported first, continued:
Mns1, Tex9, Wdr72, Gm27225, Irak1bp1, Hmgn3, Zfp949, Gm37805, Gm19193, Pxylp1, Gm18914, Ppp2r3a, Cdv3, Rpl29, Acy1, Mapkapk3, Hemk1, Gm38150, Dag1, Usp4, Lamb2, Gm23034, Nme6, ENSMUSG00000070282, Mir6236,
Cripto, Gm26409, Fbxl2, ENSMUSG00000097821, Gm17396, Dlec1, Exog, Mir138-1, Gm47135, ENSMUSG00000097322, Zfp660, Lztfl1, 2010315B03Rik, Mir1198, Xk, ENSMUSG00000083439, AA414768, Nkrf, Slc10a3, Gdpd2, Dlg3, Abcb7, Uprt, Cox7b, Hmgn5,
Tmem35a, Zmat1, Gm8061, Mid2, ENSMUSG00000080922, G530011O06Rik, ENSMUSG00000102348, Lypla1, Gm37988, Gm29663, ENSMUSG00000095853, Ube2w, Tfap2b, Gm28287, Sdhaf4, Rab23, Gm37127, Arid5a, Cox5b, Inpp4a, ENSMUSG00000102231, Npas2, ENSMUSG00000091937, Il1rl1, ENSMUSG00000060424,
Tpp2, ENSMUSG00000100218, Dnah7b, Gm23460, Osgepl1, ENSMUSG00000101151, Spats2l, Gm17234, ENSMUSG00000099490, ENSMUSG00000089276, Nop58, Cyp20a1, ENSMUSG00000103822, ENSMUSG00000103215, Eef1b2, Ndufs1, ENSMUSG00000094290, Adam23, 4933402D24Rik, Erbb4, Gm28818, Arpc2, Aamp, Zfand2b, Gm816,
2310015K22Rik, Armc9, ENSMUSG00000064696, Nucleolin, ENSMUSG00000073627, Dis3l2, Ecel1, Gigyf2, Ngef, Rab17, Ilkap, Gm28536, Bok, Ing5, Serpinb5, Mir6346, Gli2, Tmem37, Gpr39, Ubxn4, Cxcr4, Slc41a1, Rab29, ENSMUSG00000116158, Zbed6,
Zc3h11a, Mgat4e, Nav1, Gm26568, Ddx59, 9230116N13Rik, Gm5833, Swt1, ENSMUSG00000103238, Rnf2, ENSMUSG00000100357, Shcbp1l, Npl, Xpr1, ENSMUSG00000101905, Sec16b, Cop1, Gm37529, Tnfsf4, Gm38190, ENSMUSG00000103242, Gm17976, ENSMUSG00000091393, ENSMUSG00000088246, B4galt3,
Nit1, Ly9, Kcnj10, Or10j3, Gm37706, Adss2, ENSMUSG00000095731, Desi2, Gm38300, ENSMUSG00000099303, Tfb2m, Psen2, Gm31728, Gm18036, ENSMUSG00000085563, ENSMUSG00000089429, Gm37849, Esrrg, Gm55759, Atf3, D730003I15Rik, Hhat, ENSMUSG00000089158, 4930503O07Rik, Cr1l,
Oprm1, Katna1, B430219N15Rik, Gm26674, 4930567K20Rik, ENSMUSG00000098635, Phactr2, Tnfaip3, 4930405J17Rik, Gm48189, ENSMUSG00000094033, Eya4, Taar7f, Ccn2, Tmem200a, Gm36962, 9330159F19Rik, Ostm1, Gpx4-ps2, ENSMUSG00000110843, Nepn, Gm47624, ENSMUSG00000077090, Psap, Hk1,
Hk1os, Supv3l1, 4930507D05Rik, Vps26a, Slc25a16, ENSMUSG00000048185, ENSMUSG00000112619, Gm48021, Gm48025, Susd2, Gstt2, Smarcb1, Slc5a4a, Dip2a, Pcnt, Sumo3, Gm49325, Mir6907, Rrp1, ENSMUSG00000112021, Palm, Misp, Arid3a, Apc2, Adat3,
Scamp4, Apba3, Mfsd12, Fzr1, Chst11, ENSMUSG00000089451, Prdm4, Nedd1, 5730420D15Rik, Mrpl42, Gm35722, Nav3, 9230102K24Rik, Gm22236, Bbs10, Nap1l1, ENSMUSG00000112706, Tbc1d15, Thap2, Zfc3h1, Lgr5, Ptprr, Kcnmb4os1, Kcnmb4os2, Cnot2,
Gm31593, 4921513I03Rik, Gm48202, Wif1, Xpot, Tafa2, Tsfm, ENSMUSG00000087163, Naca, Cdk2, Gm12592, Osm, Mtmr3, Uqcr10, Nipsnap1, Thoc5, Xbp1, Ykt6, Snora9, Snhg15, Ddc, Gm25058, ENSMUSG00000086911, Gm12050, Commd1b,
Xpo1, Rel, Gm12062, Cfap36, ENSMUSG00000081575, Spdl1, C1qtnf2, ENSMUSG00000045877, Ublcp1, Gm12159, ENSMUSG00000081251, Trim41, Ifi47, Or2y10, Clk4, Col23a1, Gm12207, Zcchc10, Aff4, Tnip1, Gm2a, Sap30l, 2010001A14Rik, Faxdc2, Cfap144,
Wnt9a, ENSMUSG00000108457, 1700007J10Rik, Rasd1, Srebf1, Tom1l2, Drc3, Map2k3, Map2k3os, Mapk7, B9d1, ENSMUSG00000060808, Gm12949, Zfp287, Elac2, Myocd, Myh10, 9130213A22Rik, Cntrob, Trappc1, Kcnab3, Chd3, Mir6924, Ctdnep1, Elp5,
ENSMUSG00000105100, Bcl6b, Mink1, Camta2, C1qbp, Derl2, Mis12, Smim48, 4933427D14Rik, Gm57849, Ankfy1, Gm49340, Spata22, Rtn4rl1, Doc2b, ENSMUSG00000087059, Gm45027, Mir7653, Proca1, Bltp2, Aldoc, Tmem97, Gm11199, Adap2os, Lig3,
Gm11423, Slfn10, Synrg, Aatf, Gm11439, Appbp2, Appbp2os, Septin4, Mtmr4, Srsf1, Mrps23, ENSMUSG00000081304, Nme2, Tob1, Mycbpap, ENSMUSG00000099107, ENSMUSG00000099133, Hoxb7, Kpnb1, Arhgap23, Med1, Grb7, Rara, Gm11939, Fkbp10,
P3h4, Mir6929, Cd300lg, Hdac5, Mir8101, Fam187a, Dcakd, Gosr2, C130046K22Rik, Cep95, Map2k6, 4732490B19Rik, Mtnap1, Vcf1, ENSMUSG00000085651, Mrpl38, Rnf157, ENSMUSG00000054418, 0610009L18Rik, Notum, Metrnl, Sf3b6, Gm49326, Gm49330, ENSMUSG00000113956,
Adi1, ENSMUSG00000089043, Ifrd1, Stxbp6, Hectd1, Gm10465, Gm27014, Psma6, Foxa1, Gm527, Gm47870, Mgat2, Rpl36al, ENSMUSG00000084463, Pcnx4, 4930447C04Rik, D830013O20Rik, ENSMUSG00000087700, Kcnh5, ENSMUSG00000088356, Fut8, Vti1b, Galnt16, ENSMUSG00000097801, Gm47080,
Pcnx1, Dcaf4, Riox1, Gm26571, Acot3, Gm40474, Gm47447, Zfp410, Gm47484, Ltbp2, Dlst, Zc2hc1c, Jdp2, Gm47863, Angel1, Gm8557, Gm18627, ENSMUSG00000080680, Gm47346, Tdp1, Calm1, ENSMUSG00000113817, Atxn3, Prima1, Gm47648,
ENSMUSG00000088789, Mir3069, Tcl1, Dync1h1, Gm35558, Gm15996, Zbtb42, ENSMUSG00000113830, ENSMUSG00000102364, ENSMUSG00000106420, Ncapg2, D430020J02Rik, Tubal3, Akr1c18, ENSMUSG00000086265, Gm28465, ENSMUSG00000114017, Gm28155, Gm18878, Gm48096, ENSMUSG00000089624, Gm18363, Nkapl, Zkscan8, Gm11309,
Abt1, Btn2a2, H1f6, Uqcrfs1, A530084C06Rik, ENSMUSG00000085770, Gm54771, Ripk1, Serpinb6a, Gm47157, Rpp40, Gm48746, ENSMUSG00000100022, Gm49351, Ssr1, ENSMUSG00000098481, Gm47511, Tmem170b, Gm27007, Gm47460, ENSMUSG00000113987, 4930471G24Rik, Id4, Cenpp, Nol8,
Iars1, Gm48623, Simc1, Arl10, Cltb, Mir874, Qng1, Gm34354, ENSMUSG00000114452, ENSMUSG00000113504, 1810034E14Rik, Zfp874a, Zfp729a, ENSMUSG00000114923, Zfp738, Srd5a1, Slc12a7, Glrx, Nr2f1os, ENSMUSG00000114554, Tmem161b, A230107N01Rik, Gm47636, Gm29540, Gm47210,
Ankrd31, 1700029F12Rik, ENSMUSG00000114425, Bdp1, ENSMUSG00000085340, Ccnb1, Srek1, Gm15322, Gzmk, Gm47464, Gm37907, Itga2, Itga1, Gm49395, ENSMUSG00000096182, Gm48860, ENSMUSG00000114789, Adk, Samd8, ENSMUSG00000090381, Dlg5, Ppif, Tasor, Bap1, Phf7,
Sh3bp5, 4930503F20Rik, ENSMUSG00000115410, Gm48958, Lgals3, Fbxo34, Naa30, Ccnb1ip1, ENSMUSG00000114985, Vmn2r-ps111, Traj21, Traj5, Prmt5, Psmb5, Homez, Thtpa, Tm9sf1, Gm49747, Cideb, Ripk3, Nynrin, Mphosph8, Sap18, Mir3077, Amer2,
Mipep, Mipepos, Kpna3, ENSMUSG00000114260, Tdh, Fzd3, Trim35, Stc1, Rhobtb2, Polr3d, Mir320, Bmp1, Gm49290, Itm2b, Med4, Htr2a, Akap11, Vwa8, Gm6997, ENSMUSG00000093684, Gm9275, ENSMUSG00000115366, ENSMUSG00000053821, ENSMUSG00000095037, Scel,
Gm37910, 4930432J09Rik, ENSMUSG00000115432, Trim52, Tm9sf2, ENSMUSG00000085615, ENSMUSG00000087921, ENSMUSG00000087221, Lmbrd2, Npr3, Gm5144, ENSMUSG00000115441, Drosha, 6030458C11Rik, Cdh18, Basp1, ENSMUSG00000115593, Gm49233, ENSMUSG00000115063, Fbxo43, Polr2k, Gm15941, Gm49312, Zfpm2, ENSMUSG00000115761,
Tnfrsf11b, Enpp2, 9130401M01Rik, Atad2, Tmem65, Mtss1, ENSMUSG00000097493, ENSMUSG00000115752, Khdrbs3, Slc45a4, Puf60, Eppk1, Sharpin, Maf1, Slc39a4, Ppp1r16a, Apol8, Mir6956, Gm49471, Mir1943, Gm24204, Gm49512, 4930483J18Rik, Chadl, Gm29019,
Nup50, Gm49539, Gm49470, Trabd, 1810021B22Rik, Ppp6r2, Cpne8, Gm49545, ENSMUSG00000109770, Gm17546, Gm4383, Senp1, ENSMUSG00000097150, Prkag1, Spats2, Mcrs1, Mir6961, Gm49499, Krt80, Pfdn5, ENSMUSG00000099112, Hotair, ENSMUSG00000098572, Gm10830, ENSMUSG00000101356,
Cdip1, Anks3, Dnaaf8, Nagpa, Usp7, ENSMUSG00000087982, Gm49448, Nubp1, Rmi2, Mir1945, Bfar, Pphln1-ps1, Pla2g10, ENSMUSG00000083536, Spidr, ENSMUSG00000089861, Gm49644, Sdf2l1, Txnrd2, Septin5, Iglc3, 2510009E07Rik, Senp2, Gm15651, Crygs,
Rfc4, ENSMUSG00000116733, Gm49757, Gm49756, Gm46560, Pigx, Cep19, ENSMUSG00000116714, Gm15829, Hacd2, Parp14, Iqcb1, Stxbp5l, Lsamp, Ccdc191, Qtrt2, Tmprss7, ENSMUSG00000087732, Gm26369, ENSMUSG00000102101, Cdc50c, Gm49579, Nsun3, Gm45030, Usp25,
Mir99a, Mirlet7c-1, Gm10791, Gm49226, ENSMUSG00000116885, Gm33255, Gm46546, Krtap15-1, Atp5po, ENSMUSG00000087190, ENSMUSG00000099268, Slc5a3, Gm49711, Setd4, 1600002D24Rik, Ripk4, Zdhhc14, Ezr, Ccr6, Mpc1, Gm49761, Bicdl2, Cldn9, Gm16275, Prss30,
Abca3, ENSMUSG00000117741, Pigq, Mrpl28, Gm20468, Cuta, Gm49741, Brpf3, Pnpla1, Fgd2, Gm50218, Zfp952, Adamts10, Kifc1, Gm50333, Atf6b, Gtf2h4, ENSMUSG00000092219, Mrps18b, ENSMUSG00000049832, 9130008F23Rik, Cenpq, Mmut, Cd2ap, Spats1,
Pex6, Apobec2, Gm45330, Gm6919, Safb, Catsperd, Lonp1, Dus3l, Rfx2, Khsrp, Fer, A930002H24Rik, Gm49871, Twsg1, 1700016K05Rik, Epb41l3, Gm49909, Emilin2, Gm55377, Memo1, Galm, Gemin6, Prepl, Camkmt, Six3,
ENSMUSG00000098828, C330024C12Rik, Gm50039, Usp14, Gm50033, Psma8, Dsg3, Rmp24, ENSMUSG00000095437, Gm16558, Sap130, Wdr33, Myo7b, Ercc3, Bin1, Pkd2l2, Fam13b, Egr1, Gm36989, Sting1, Gm50399, Gm41693, Pcdha2, Pcdha5, Pcdha9,
Pcdhb1, Gm37446, Pcdhb15, BC037039, Arhgap26, Nr3c1, ENSMUSG00000118117, Gm41708, Yipf5, Mcc, ENSMUSG00000098284, Gm41724, ENSMUSG00000118141, Lmnb1, 2210409D07Rik, Camk2a, Grpel2, 1500015A07Rik, Gm9949, Fbxo38, Onecut2, Fech, Gm50256, Ccdc68, Rab27b,
ENSMUSG00000076941, Me2, Acaa2, ENSMUSG00000088689, Gm23119, ENSMUSG00000088144, Gm23301, ENSMUSG00000118294, Ark2c, Hsbp1l1, Gm50292, Gm10524, Ptgr3, Zfp407, Aldh3b1, Kdm2a, 2010003K11Rik, Lrfn4, Rin1, Sart1, Fosl1, Dpf2, Capn1, Fkbp2, Otub1,
Polr2g, Gm6252, Gm50324, Incenp, ENSMUSG00000118100, Ddb1, Tkfc, Vps37c, Prpf19, Ms4a18, Stx3, ENSMUSG00000108947, Cntf, Gm50348, Cep78, C130060C02Rik, Gna14, Rfk, Pcsk5, Apba1, Zng1, Kank1, Plpp6, Ermp1, Lipm,
Stambpl1, Fgfbp3, Kif11, Myof, Hells, Tctn3, ENSMUSG00000097740, Pyroxd2, Got1, Entpd7, Gm50334, Kazald1, Lbx1, Sfxn2, Pcgf6, Slk, Sfr1, Gsto2, Zdhhc6, Vti1a, Vwa2, Gm21060, Optn, Sec61a2, Gm28641,
Gm13261, C1ql3, Gm25147, Gm13353, 4930426L09Rik, Pip4k2a, ENSMUSG00000083777, Gm13362, Tmem250, Surf2, Surf1, Brd3os, Wdr5, ENSMUSG00000085766, Tsc1, ENSMUSG00000088348, Miga2, Cstad, Gm13442, Plpp7, Ciz1, St6galnac4, Sh2d3c, Zbtb43, Stom,
Gm13474, ENSMUSG00000085429, Gm13497, Arl5a, A430018G15Rik, Dpp4, Scn2a, Gm37964, Ppig, Myo3b, ENSMUSG00000088302, Rpl36a-ps4, ENSMUSG00000084791, Haglr, ENSMUSG00000082152, Gm13938, Ccdc141, Ube2e3, Pde1a, Nckap1, Gm22652, ENSMUSG00000099206, Or4a81, Kbtbd4, Ndufs3,
Ptpmt1, Acp2, ENSMUSG00000086206, ENSMUSG00000075020, Gm13872, Lmo2, Elp4, Immp1l, ENSMUSG00000105450, Gm22813, ENSMUSG00000108891, Zfp770, Gm13976, 4930528P14Rik, Gm36979, Rad51, Itpka, Ltk, Mapkbp1, Cdan1, ENSMUSG00000105465, ENSMUSG00000087017, Dut, Kcnip3, Bub1,
ENSMUSG00000087528, Gm14039, Tmc2, Idh3b, Gm14048, Mavs, Crls1, Gm14104, 4930545L23Rik, Gm14209, Snrpb2, Zfp133-ps, Dtd1, Ralgapa2, 4933406D12Rik, Kiz, Nkx2-4, Cstdc1, Zfp1004, Zfp937, Apmap, AA387200, Srxn1, Trib3, Gm17416,
Nol4l, Mapre1, Eif6, Gm16098, Myl9, Ctnnbl1, Ralgapb, ENSMUSG00000099632, ENSMUSG00000053353, Zfp334, Slc2a10, Gm11472, Gm14262, Pfdn4, Gm16796, Gnas, Ctsz, Gm14322, ENSMUSG00000061897, Lsm14b, Slco4a1, Kcnq2, Uckl1, Zfp512b, Samd10,
Gm17308, Gm7103, Mrps28, Gm38335, Ca13, Ca2, Gm37136, Nceh1, Ghsr, Rpl22l1, ENSMUSG00000103827, Actrt3, ENSMUSG00000097786, Mccc1, Mccc1os, Afg2a, Nudt6, Fat4, 6430590A07Rik, Platr4, Pcdh10, 2610316D01Rik, Gm5103, Ufm1, Exosc8,
Alg5, Gm43589, ENSMUSG00000103502, ENSMUSG00000088957, ENSMUSG00000103905, Gm26850, ENSMUSG00000103620, Gm50014, Shox2, Kpna4, Pdcd10, Fnip2, 4930589L23Rik, Map9, Rbm46, ENSMUSG00000106508, Gm37207, Crabp2, Gm19439, ENSMUSG00000096792, ENSMUSG00000084433, Syt11, 1500004A13Rik, Gon4l, Gba1,
Slc50a1, Rps27, S100a6, Gm43768, Tuft1, ENSMUSG00000085250, Pi4kb, Pip5k1a, Cers2, ENSMUSG00000093424, Tars2, Gm20632, H2ac19, ENSMUSG00000106587, 4930573H18Rik, Chd1l, Gm43075, Prkab2, ENSMUSG00000105245, Phgdh, Tbx15, Atp1a1, Mab21l3, Slc22a15, Nhlh2,
Gm42682, Gm43066, Hipk1, ENSMUSG00000088016, St7l, Capza1, Stxbp3, Slc30a7, Palmd, 4930455H04Rik, Dpyd, Gm42664, Gm42926, ENSMUSG00000104902, Gm42836, Tram1l1, Gm18916, Alpk1, Gm43652, ENSMUSG00000106095, Cyp2u1, ENSMUSG00000097761, ENSMUSG00000105331, Gm42872, Gm43379,
Adh1, Gm38006, ENSMUSG00000105279, Gm43445, ENSMUSG00000106515, Gm43470, Gm42949, ENSMUSG00000065463, Rps20, ENSMUSG00000092724, ENSMUSG00000092822, Gm11837, ENSMUSG00000086017, 1700025O08Rik, ENSMUSG00000089323, Gm11899, Gm11894, ENSMUSG00000076977, ENSMUSG00000081592, Ube2j1, ENSMUSG00000082008, Dctn3, ENSMUSG00000087383, Nans, Alg2,
ENSMUSG00000086267, Gm26144, Gm12530, Wdr31, Kdm4c, ENSMUSG00000085482, Mpdz, Gm12914, Gm12421, Focad, Gm13283, Gm12602, Mtap, Caap1, Plaa, Mysm1, ENSMUSG00000086251, Gm12708, Ror1, Acot11, Yipf1, Lrp8, Lrp8os3, Cpt2, 4930407G08Rik,
Gpx7, Prpf38a, 9630013D21Rik, Gm12953, Ptch2, Eri3, ENSMUSG00000087807, Ccdc24, St3gal3, Hyi, Elovl1, Gm12898, Foxj3, Scmh1, Ppt1, Heyl, Bmp8a, ENSMUSG00000054304, Inpp5b, Eva1b, Zmym4, Ak2, Yars1, S100pbp, Hdac1,
Txlna, Ppp1r8, Pigv, Gm30191, Tmem50a, Mul1, Tmco4, Sdhb, ENSMUSG00000088395, Aadacl3, Gm13230, Zfp600, Gm21411, ENSMUSG00000082779, Exosc10, Casz1, Gm16188, Zbtb48, Prxl2b, Sdf4, B3galt6, Mterf1a, Gm43111, Lrrc17, Kmt2c,
Gm43386, 3110082J24Rik, Mir1960, ENSMUSG00000085099, Preb, Gm43458, Gm43457, Nop14, Gm42507, Wfs1, Msx1, Hs3st1, Bod1l, ENSMUSG00000107259, Gm16223, Med28, Gm43092, Gm43648, Ppargc1a, 9230114K14Rik, Gm40304, Cckar, Fam114a1, Mir574, Rpl9,
Gm43792, ENSMUSG00000106706, Gm43280, Gm43282, C330024D21Rik, Gm42733, ENSMUSG00000106735, Srd5a3, Gm7467, Exoc1, Polr2b, Noa1, Tmprss11b, Gm16579, Gm43055, Dck, Cox18, Naaa, Sowahb, Cnot6l, Anxa3, Bmp2k, Gm9484, Prdm8, Hnrnpd,
Nkx6-1, Gm42619, Ptpn13, Klhl8, Nudt9, Gm43545, Rpap2, Dipk1a, Atp5me, ENSMUSG00000118523, Gm35315, Gm15788, C130026L21Rik, Gm16019, 1700028D13Rik, Gm42797, Gltp, Oasl1, Gm13822, 2210016L21Rik, Acads, Prkab1, ENSMUSG00000090728, B230112J18Rik, Suds3,
Spring1, Rnft2, Lhx5, Lhx5as1, Drc10, Tpcn1, Oas1a, Tmem116, Erp29, Sh2b3, Ift81, P2rx4, Rnf34, Rhof, Psmd9, Vps33a, Gtf2h3, Eif2b1, Glt1d1, Gm42498, Rimbp2, Nipsnap2, Cct6a, Tmem248, Gm43483,
Abhd11, Bud23, Dnajc30, Tbl2, Bcl7b, Rhbdd2, Dtx2, Gm43338, Zfp12, ENSMUSG00000097287, Aimp2, Tmem130, Smurf1, D5Ertd605e, Ubl3, ENSMUSG00000108207, Brca2, Samd9l, Gm43962, Gpr85, C130093G08Rik, Asb15, Grm8, Fscn3, Gcc1,
Snd1, LOC118567373, Hilpda, Tspan33, Gm43154, Gm13853, Akr1b1, Akr1b10, 1700065J11Rik, ENSMUSG00000107035, Mir7670, Trpv5, Kel, Zfp212, ENSMUSG00000044867, Tmem176a, Tmem176b, ENSMUSG00000107990, ENSMUSG00000107993, Hoxa4, Hoxa11, ENSMUSG00000099248, Hibadh, 9130019P16Rik, Wipf3,
Fkbp9, Vopp1, Snca, Gm43892, Ccser1, ENSMUSG00000082115, ENSMUSG00000088832, Gng12, ENSMUSG00000053442, Thnsl2, Polr1a, Atoh8, Sh2d6, ENSMUSG00000108780, Spr, Pcyox1, Mxd1, Cnbp, Copg1, Rpn1, Tpra1, Hdac11, Grip2, Mitf, Gm20696,
Eif4e3, ENSMUSG00000087946, Gm44044, 1700049E22Rik, Shq1, Cntn3, ENSMUSG00000100219, Lhfpl4, Creld1, Prrt3, Vhl, Atp2b2, Atg7, Cand2, Or6d14, Cacna1c, Fbxl14, Ninj2, ENSMUSG00000093023, Gm44227, Aicda, Dppa3, Lpcat3, Gm15884, Spsb2,
Lpar5, Plekhg6, ENSMUSG00000101191, Itfg2, Klrb1a, Gm26160, ENSMUSG00000094750, Gm44238, Gsg1, Art4, Strap, ENSMUSG00000087204, ENSMUSG00000085658, Bhlhe41, Gm21814, Gm29708, Mir291b, Mir293, Gm44921, Cox6b2, Gm36210, ENSMUSG00000109549, Gm20715, Zfp418, ENSMUSG00000110243,
Gm45402, Zfp446, Ube2m, Gm45436, Lig1, Zswim9, Napa, Gm29442, Strn4, Hif3a, ENSMUSG00000108807, Psg28, Meiosin, Relb, Gm44659, Rpl7a-ps8, Zfp108, Zfp61, Zfp526, Bckdha, Exosc5, Gm23921, Sertad1, Lgals7, Spint2,
ENSMUSG00000108737, ENSMUSG00000086184, Gm12756, Cebpg, Slc7a9, Gm44992, EU599041, Zfp715, Zfp719, Klk1, Nr1h2, Irf3, Bcl2l12, Nosip, Prrg2, Emp3, Hps5, Ptpn5, ENSMUSG00000077110, Gm44913, Dbx1, Gm44898, Herc2, Gm34121, Gm45212,
ENSMUSG00000086232, Gm44753, ENSMUSG00000109329, Synm, Igf1r, Gm44808, Mctp2, A730056A06Rik, ENSMUSG00000091890, Slco3a1, Gm44815, Gm44951, Vps33b, Rccd1, Platr32, Ap3b2, ENSMUSG00000109194, Gm45845, Gm32850, Gm45056, ENSMUSG00000108861, Gm44723, ENSMUSG00000065227, 2610206C17Rik, Or14a258,
Gm44925, Ctsc, Pcf11, Gm15416, Gm22226, ENSMUSG00000055446, Uvrag, Gm45185, Snord15a, Rps3, Rnf169, Plekhb1, ENSMUSG00000109171, Xntrpc, Rnf121, Xndc1, Gm45688, Or52ab2, Gm22504, ENSMUSG00000108863, Or5p53, ENSMUSG00000109107, Swap70, Nucb2, B230311B06Rik,
Tmc5, Gpr139, Acsm3, Hs3st2, Plk1, ENSMUSG00000086942, Ppp4c, Kctd13, ENSMUSG00000000486, Gm45110, Mir3103, Bag3, ENSMUSG00000109104, ENSMUSG00000109635, Fank1, Ptpre, Pwwp2b, Msx3, Zfp941, Pgghg, Pnpla2, Ascl2, Cdkn1c, Xab2, Pet100,
ENSMUSG00000074485, Spaca7b, Erich1, ENSMUSG00000074461, Ank1, Gins4, Gm45412, Tm2d2, Gm16933, Plekha2, Hgsnat, ENSMUSG00000109953, Gm45350, AI429214, Gm45654, Pdgfrl, Gm31786, Tenm3, Gpm6a, Scrg1, Gm45356, Mfap3l, Gm45651, ENSMUSG00000045746, Msmo1,
Gm32568, Nat1, Slc18a1, Zfp781a, Slc25a42, ENSMUSG00000109523, Upf1, Crlf1, Fkbp8, Arrdc2, Babam1, Dda1, Bst2, Mvb12a, Eps15l1, Gm45779, 1700030K09Rik, Med26, Ttc29, Gm45431, Il15, Dnajb1, Pkn1, Mir8111, Mir181c,
Mir181d, Tnpo2, Dhps, Cnep1r1, Gm36670, Kifc3, Ndrg4, Gm45788, ENSMUSG00000109997, ENSMUSG00000110608, Edc4, Mir7074, Atxn1l, Glg1, Dnaaf1, Hsdl1, Klhl36, Cibar2, Chmp1a, Spata33, Fam89a, Trim67, Irf2bp2, Nrp1, Gm3952,
Dcun1d5, Gm18997, Acp5, Zfp809, Bbs9, Gm16164, Gm29642, Gm48901, Gm15606, Kcnj5, Gm37474, Gm27240, Hyls1, Pknox2, Hepacam, Robo4, Gm47945, Gm45701, ENSMUSG00000110602, ENSMUSG00000064791, Gm48736, Gm48740, Gm48737, Gm48784, Hmbs,
Foxr1, Arcn1, Ttc36, Gm16536, Apoa1, 4931429L15Rik, Usp28, Cryab, Pou2af2, Fbxo22, Nrg4, Scaper, Gm36940, Commd4, Prmt2ip, Rpp25, Gm47174, ENSMUSG00000111147, Rplp1, Gm24526, Dpp8, Mtfmt, Mir190a, Vps13c, Gm10642,
ENSMUSG00000097211, 4930509E16Rik, Gnb5, Scg3, ENSMUSG00000111580, Senp6, ENSMUSG00000111717, Gm37837, Gm29054, ENSMUSG00000111820, B430319G15Rik, Rbp1, Armc8, Dbr1, Ryk, ENSMUSG00000086296, Dusp7, Parp3, Rrp9, ENSMUSG00000102324, Mon1a, Traip, Amigo3, Wdr6, Ccdc51,
Tma7, Pth1r, Lrrc2, Mlh1, Gm42523, Clasp2, Gm52983, Crtap, Cmtm6, ENSMUSG00000097240, Eomes, 4930516B21Rik, ENSMUSG00000111639, Rpl14, ENSMUSG00000092042, Gm35454, Flicr, Ppp1r3f, Otud5, Ndp, Kdm6a, Rp2, Usp11, Cfp, Elk1,
Rhox11, ENSMUSG00000080942, Thoc2, ENSMUSG00000104879, Snord61, Emd, Atp6ap1, Klhl15, Arhgef9, Amer1, Efnb1, Taf1, Hdac8, Jpx, ENSMUSG00000099189, Atp7a, Trap1a, Gnl3l, Tspyl2, Gpr173, 3010001F23Rik, Klf8, Map7d2, Rbbp7, Piga,
ENSMUSG00000102693, Gm37180, ENSMUSG00000089699, Gm37686, ENSMUSG00000102175, Mrpl15, ENSMUSG00000102135, Gm29273, Tram1, ENSMUSG00000054493, Trpa1, Crispld1, Gm16070, Gm17837, Gm15825, Gsta3, Gm10222, Gm28439, Gm28437, Gm28438, Gm28594, ENSMUSG00000103004, Gm18443, Dnaaf6rt, ENSMUSG00000086727,
Gm23792, Gm38157, Gm26788, Amer3, ENSMUSG00000045815, Gm8022, Gm37146, Ankrd39, Lonrf2, Slc9a4, Gm35801, ENSMUSG00000101299, Pou3f3, Gulp1, ENSMUSG00000098549, Rpl23a-ps1, Gm8357, Gm29453, Stat1, Gm16107, Asnsd1, Gm28551, Asdurf, Hecw2, Mars2,
Gm36986, 1700126A01Rik, Aox4, Gm28411, Sumo1, Ica1l, Gm29332, ENSMUSG00000083355, Gm11587, Gm11606, Fam237a, Mettl21a, ENSMUSG00000100437, Cryge, Crygd, Cryga, Gm37100, ENSMUSG00000080539, ENSMUSG00000101387, Gm18035, Igfbp5, Tns1, Gm37733, Cfap65, Slc4a3,
Gm15182, Pax3, Serpine2, Gm29124, ENSMUSG00000065055, Gm47955, Daw1, Sphkap, Mir6353, Gm28884, Gm28100, Htr2b, ENSMUSG00000087538, Gm45908, Gm38010, Akp3, Chrng, Ugt1a6b, Agap1, Drc11, 4930434B07Rik, Cops8, Otos, Gpc1, Farp2,
Dtymk, 4930440C22Rik, Gm37642, Gm37076, Cdh20, Rnf152, Gm17634, ENSMUSG00000101330, Vps4b, Cdh19, Gm28189, Gm28867, Tfcp2l1, Ralb, Ddx18, Gm8403, Lypd1, Gm37407, Dars1, Gm37109, Zp3r, Il19, Il10, Gm28914, Gm22609,
ENSMUSG00000101102, Snrpe, Adora1, Tmem183a, Rabif, Arl8a, Elf3, Timm17a, Shisa4, Gm37799, Gm37293, Gm26979, ENSMUSG00000104145, Mir181b-1, Mir181a-1, ENSMUSG00000098206, Ptprc, Gm37045, ENSMUSG00000089991, Rgs13, Brinp3, Tpr, Odr4, Gm28791, Lamc1,
Gm6652, Gm18727, Mr1, Gm37622, Qsox1, ENSMUSG00000102964, Fam20b, Gm28694, Rasal2, Pappa2, Gm4953, Gm37115, Gm37088, Rabgap1l, Snord47, Gm25789, Klhl20, Gm16588, Gm36945, Mpc2, Dcaf6, Gpa33, Mir6354, Gm37839, Gm15852,
Ppox, Pfdn2, Gm37154, Slamf7, Or10j5, Or10aa1, Or10aa3, ENSMUSG00000103634, Gm37246, Gm26801, ENSMUSG00000102432, ENSMUSG00000104202, Fbxo28, Taf1a, Gm37986, ENSMUSG00000104419, Hlx, Mark1, Eprs1, ENSMUSG00000097261, 5033404E19Rik, Lyplal1, Gm37272, A730004F24Rik, Gm26169,
Gm3809, Spata17, Gpatch2, Kcnk2, ENSMUSG00000104507, Angel2, Gm37688, Slc30a1, Gm37691, ENSMUSG00000103597, Gm32250, Gm16148, Mthfd1l, ENSMUSG00000110983, Rgs17, Gm48753, ENSMUSG00000101621, Shprh, Gm16577, Gm25979, Gm48666, Epm2a, ENSMUSG00000112102, Hivep2, Gm28289,
Gm10335, Adgrg6, ENSMUSG00000111888, Gm47729, ENSMUSG00000091367, Hebp2, Ifngr1, Map7, ENSMUSG00000111351, Gm5420, Raet1e, H60b, ENSMUSG00000112397, Taar5, ENSMUSG00000087400, Gm48159, Rspo3, Gm48233, Gm47842, Sult3a2, Sult3a1, Gm47048, Gm47054, Traf3ip2os1, Gm16210,
Slc60a2b, ENSMUSG00000097890, ENSMUSG00000111665, Zbtb24, Gm47099, Gm26016, Hace1, Gm47562, Gm47022, Grik2, Gm48123, ENSMUSG00000112843, Gopc, ENSMUSG00000088322, Gm24285, Smpdl3a, Ccdc138, Septin10, Gm53043, Sowahc, Cdh23, Gm48074, Nodal, Col13a1, Neurog3,
Mypn, Gm49454, ENSMUSG00000074999, 4930563J15Rik, Rtkn2, ENSMUSG00000089835, Ipmk, Bcr, Gm5779, Ddt, Zfp280b, Cfap410, Pfkl, Gatd3a, Pwp2, Cstb, Gm30400, Prss57, Gm17134, Sbno2, Stk11, Efna2, Dazap1, Mknk2, Mrpl54,
Pip5k1c, Tle6, Aldh1l2, ENSMUSG00000111699, Ckap4, Polr3b, ENSMUSG00000097309, Timp3, Gm16280, 1700113H08Rik, Gm17980, Spic, Gas2l3, Gm31592, ENSMUSG00000098394, ENSMUSG00000099136, Gm20757, Elk3, Cep83, Cep83os, ENSMUSG00000088608, Gm47719, Gm47718, Gm47724, Eea1,
4930459C07Rik, ENSMUSG00000111981, Mir3966, ENSMUSG00000079183, Gm34574, Gm47032, Gm36997, Pawr, ENSMUSG00000112246, Gm5176, Glipr1, Gm40765, Frs2, ENSMUSG00000112716, ENSMUSG00000112757, Lemd3, Tbc1d30, ENSMUSG00000111926, Mir6412, ENSMUSG00000112417, Gm47862, Marchf9, Shmt2, Nab2, Zbtb39,
Snord59a, Baz2a, Il23a, Erbb3, Or6c5, Or6c5b, Or6c209, Or6c215, Or6c70, Or6c217, Sfi1, ENSMUSG00000082658, Sec14l4, Sec14l2, ENSMUSG00000083838, Tbc1d10a, Ap1b1, Gas2l1, Pkd1l1, Gm11992, Sun3, Vwc2, Gm26458, ENSMUSG00000081325, Gm12006,
Pom121l12, 1700046C09Rik, Sec61g, ENSMUSG00000064831, ENSMUSG00000104244, Gm12047, Gm12052, Gm20456, Usp34, Gm12064, Mir216a, Efemp1, Pnpt1, Gm12087, Gm12105, Efcab9, Gm12118, Slit3, Mir103-1, Gm12131, ENSMUSG00000058809, Gm12147, Gm37312, ENSMUSG00000086981, Rpl9-ps2,
Timd4, Gm16170, Or2v1, Or2y11, Cnot6, Gfpt2, Sqstm1, Zfp879, Zfp454, Msantd5l, Nhp2, Jade2, Xtbd1, Skp1, Tcf7, ENSMUSG00000086039, Cdc42se2, Slc36a1, Atox1, 2810021J22Rik, Gjc2, Zkscan17, 4933439C10Rik, Flcn, ENSMUSG00000087249,
Nt5m, Flii, Slc47a2, Gm26964, Akap10, Gm12273, Adora2b, Snord49a, ENSMUSG00000077457, Gm27194, Gm24151, Cdrt4, Cdrt4os2, Hs3st3a1, Tmem238l, Adprm, Sco1, 2310065F04Rik, Rpl26, ENSMUSG00000083485, Spem3, Cldn7, Dlg4, Med11, Tm4sf5,
Gm12315, Zfp3, ENSMUSG00000085230, Txndc17, Tekt1, Haspin, Zfp616, Srr, Smg6, Mir22, ENSMUSG00000080701, Nxn, Slc6a4, Ankrd13b, Taok1, Nek8, Gm11192, Spag5, Gm23219, Lyrm9, Nos2, Rad51d, Nle1, Snord7, Rasl10b,
Lhx1, Dhrs11, 4930502E09Rik, Med13, Rad51c, Tex14, Gm11508, Msi2, ENSMUSG00000085798, Acsf2, Mrpl27, Eme1, Ppp1r9b, Samd14, Gngt2, Gm11534, Snf8, Hoxb4, ENSMUSG00000075589, Pnpo, Gpr179, Epop, Gm12359, Casc3, Wipf2,
Krt39, ENSMUSG00000086163, Klhl11, Rnd2, Dusp3, Cfap97d1, G6pc3, Gm25337, Eftud2, Nsf, Tlk2, ENSMUSG00000099681, Pecam1, Prkca, ENSMUSG00000084978, E030025P04Rik, ENSMUSG00000085985, Kcnj2, Fdxr, ENSMUSG00000087064, Srp68, Foxj1, Ube2o, Aanat, St6galnac2,
ENSMUSG00000056032, Srsf2, Gm11731, Lgals3bp, Cbx8, Ccdc40, Gaa, Card14, Endov, A930037H05Rik, Rptor, Rptoros, Cep131, Alyref, Anapc11, Ogfod3, Hexd, Gm48001, Dnajc27, Ncoa1, Gm18387, Apob, Gdf7, 1700022H16Rik, Rdh14,
ENSMUSG00000066632, Smc6, Gen1, Nbas, Gm4929, Gm48557, Gm22303, ENSMUSG00000113093, Hpcal1, Gm9229, 5730507C01Rik, ENSMUSG00000093908, Gm48636, Gm21863, Cpsf3, ENSMUSG00000062352, Gm48042, Cys1, ENSMUSG00000089441, Rsad2, Cmpk2, ENSMUSG00000113544, Sh3yl1, Acp1, Gm48117,
Gm18726, Twist1, ENSMUSG00000052376, Ahr, Gm48236, Sostdc1, Gm48616, ENSMUSG00000113933, Arl4a, Arl4aos, Lsmem1, Gm26326, Foxg1, ENSMUSG00000112746, Heatr5a, Srp54a, Gm25917, Gm19990, ENSMUSG00000086372, Clec14a, Mia2, Gm7753, Gm48367, Klhl28, Prpf39,
Fkbp3, Gm47988, Gm47454, Gm19176, Tmx1, ENSMUSG00000113302, Actr10, Gm47556, Hif1a, ENSMUSG00000112150, Pals1, Atp6v1d, Eif2s1, Tmem229b, ENSMUSG00000098601, Actn1, 1700052I22Rik, S2bpcox16, Synj2bp, ENSMUSG00000091947, Gm17191, Dnal1, Pnma1, Gm5436, Rnf113a2,
Fos, Ift43, Gpatch2l, Tmem63c, Gm52984, ENSMUSG00000098757, Nrxn3, Cep128, ENSMUSG00000111885, Kcnk10, Zc3h14, ENSMUSG00000113196, Gm47206, Ttc7b, Trip11, ENSMUSG00000093579, Gon7, Gm28051, Gm47201, Otub2, Gm28577, Gm46378, ENSMUSG00000079359, ENSMUSG00000093173, ENSMUSG00000098990,
Gm47187, Amn, Eif5, Snora28, Trmt61a, Atp5mj, Pld4, ENSMUSG00000088797, Tasor2, Akr1c19, Akr1e1, ENSMUSG00000094772, 1700016G22Rik, Gm48253, Idi1, Gm48574, Larp4b, ENSMUSG00000088609, Gm47322, Edaradd, Gm30239, B3galnt2, Gm30893, Psma2, Mrpl32,
AW209491, A530046M15Rik, Gm48491, Gm48502, Gm48621, Trgc1, Trgc2, Epdr1, Gm47665, Or2b2b, H4c18, ENSMUSG00000106440, ENSMUSG00000081576, Pom121l2, Gm11290, ENSMUSG00000083940, Vmn1r201, Vmn1r210, Vmn1r215, Trim38, ENSMUSG00000087173, Prl3c1, Prl7c1, Gm47172, Gm11365,
Gm48161, ENSMUSG00000081905, ENSMUSG00000113935, ENSMUSG00000098788, D930007J09Rik, Gm48707, Gm48770, Fars2, ENSMUSG00000114746, ENSMUSG00000114828, Gm9979, Gm47118, Gm15812, Mylip, ENSMUSG00000089211, 5033430I15Rik, Atxn1, Gm47523, Sfxn1, Fgfr4, B4galt7, Caml, Ddx46, Slc25a48, ENSMUSG00000114208,
Gm47246, Gm46419, Gm48500, Ctla2b, Gm49392, ENSMUSG00000089854, Prxl2c, Slc71a2, Gm40983, Gm48170, Gm38307, ENSMUSG00000044081, Zfp65, Zfp85, ENSMUSG00000106556, Tent4a, ENSMUSG00000113790, ENSMUSG00000113573, ENSMUSG00000114038, Eprn, Lpcat1, Cep72, Sdha, Ccdc127, Gm8227,
3110006O06Rik, Cetn3, ENSMUSG00000095933, Rps23, Gm20379, Zfyve16, AW495222, Arsb, Snora47, F2rl2, ENSMUSG00000100475, Gm5086, 2310005E17Rik, Mccc2, Slc30a5, 5930438M14Rik, Pik3r1, Gm19108, Gm47849, Nt5el, Rab3c, ENSMUSG00000114307, Gm38397, Gm15286, Setd9-ps,
Gm48876, Pelo, Gm10734, Kctd6, ENSMUSG00000045799, Gm48600, Gm48603, Gm47797, ENSMUSG00000114890, ENSMUSG00000083606, ENSMUSG00000114937, Dnajc9, Cfap70, Mss51, Plau, Ap3m1, Polr3a, ENSMUSG00000098609, Crb1-ps, Gm18398, ENSMUSG00000097002, ENSMUSG00000114815, Itih3, Nek4, Gm23946
